# NONMMUG038945

Organism: Mus musculus
Source: miEAA, NPInter mature

microRNAs (20):
mmu-miR-137-3p, mmu-miR-217-5p, mmu-miR-491-5p, mmu-miR-7a-5p, mmu-miR-142a-3p, mmu-miR-544-5p, mmu-miR-199a-5p, mmu-miR-338-3p, mmu-miR-133b-3p, mmu-miR-129-2-3p, mmu-miR-154-5p, mmu-miR-199b-5p, mmu-miR-29b-3p, mmu-miR-340-5p, mmu-miR-216a-5p, mmu-miR-5624-3p, mmu-miR-133c, mmu-miR-1298-5p, mmu-miR-29c-3p, mmu-miR-7b-5p
